Compound: TAS4464
Species: Homo sapiens
Database: Probes & Drugs

Targets (6):
- CA2 (carbonic anhydrase 2): cellular pActivity 6.14
- NAE1 (NEDD8 activating enzyme E1 subunit 1): biochemical pActivity 9.02
- SAE1 (SUMO1 activating enzyme subunit 1): biochemical pActivity 5.89
- UBA1 (ubiquitin like modifier activating enzyme 1): biochemical pActivity 6.35
- UBA2 (ubiquitin like modifier activating enzyme 2): biochemical pActivity 5.89
- UBA3 (ubiquitin like modifier activating enzyme 3): biochemical pActivity 9.02
